transcription-coupled nucleotide-excision repair
Xenopus laevis, Gene Ontology annotations

The nucleotide-excision repair process that carries out preferential repair of DNA lesions on the actively transcribed strand of the DNA duplex. In addition, the transcription-coupled nucleotide-excision repair pathway is required for the recognition and repair of a small subset of lesions that are not recognized by the global genome nucleotide excision repair pathway.

Identifier: GO:0006283
Synonyms: TC-NER; transcription-coupled NER; transcription-coupled repair
Parent terms: is a nucleotide-excision repair
Aspect: biological process
Evidence codes: IEA electronic annotation

Genes annotated directly (1):
- ercc8.S (excision repair cross-complementation group 8 S homeolog): acts upstream of or within, IEA
